Organism: Drosophila melanogaster
Source: FlyBase phenotype annotations (phenotypic class, or the anatomical structure affected)

Genes whose perturbation gives this phenotype (19):
- alphaTub67C (alpha-Tubulin at 67C): αTub67C<Tom-3a> (maternal effect) PMID:9490633
- babo (baboon): babo<32> PMID:9887103
- Dark (Death-associated APAF1-related killer): Dark<k11502> PMID:10619022
- eya (eyes absent): eya<D1> PMID:9527880
- Fer1HCH (Ferritin 1 heavy chain homologue): Fer1HCH<00451> PMID:26192321
- Fer2LCH (Ferritin 2 light chain homologue): Fer2LCH<00035> PMID:26192321
- fkh (fork head): fkh<6> PMID:11959822
- hbn (homeobrain): hbn<4028> PMID:33993980; hbn<15227> PMID:33993980
- hh (hedgehog): hh<21> PMID:11731450
- hid (head involution defective): hid<unspecified> PMID:10619022
- hth (homothorax): hth<P1-K1-8> PMID:11180834
- jing (jing): jing<3> PMID:12111212
- lab (labial): lab<2> PMID:11180806
- oc (ocelliless): oc<2> PMID:11466522; oc<hs.PR> PMID:9521908; oc<76> PMID:15385159; 1 more
- Pex1 (Peroxin 1): Pex1<s4868> (embryonic stage 15) PMID:21669930
- tin (tinman): tin<EC40> PMID:11959822
- tll (tailless): tll<l49> PMID:15385159; tll<l49> PMID:31271353
- toy (twin of eyeless): toy<hdl> PMID:19901536
- wg (wingless): wg<hs.PN> PMID:9518523; wg<unspecified> (anterior) PMID:9518523

Further genes annotated to more specific terms (12):
- sim (single-minded)
- btd (buttonhead)
- gcm (glial cells missing)
- vn (vein)
- ems (empty spiracles)
- exd (extradenticle)
- rho (rhomboid)
- Dr (Drop)
- vnd (ventral nervous system defective)
- D (Dichaete)
- Egfr (Epidermal growth factor receptor)
- so (sine oculis)

Phenotype: embryonic brain
Brain of the embryo, consisting of the protocerebrum, deutocerebrum and tritocerebrum (Urbach and Technau, 2003; Crews, 2019). It develops from the procephalic neurogenic region (Urbach and Technau, 2003).
Identifier: FBbt:00001060
Parent terms: is a supraesophageal ganglion; is a brain; is a anterior ectoderm derivative; part of presumptive embryonic/larval central nervous system
Child terms with annotated genes: embryonic supraesophageal neuromere (11); embryonic central brain (14)
